# LINC01473

Organism: Homo sapiens
Source: Enrichr library lncHUB lncRNA Co-Expression
Set type: genes whose expression correlates most with the named gene across public RNA-seq samples
Resource: https://amp.pharm.mssm.edu/lnchub/

Genes (100):
- SUGT1 (SGT1 assembly cochaperone of MIS12 kinetochore complex)
- C6orf163 (chromosome 6 open reading frame 163)
- TAS2R43 (taste 2 receptor member 43)
- SPDYE1 (speedy/RINGO cell cycle regulator family member E1)
- TAS2R31 (taste 2 receptor member 31)
- DGKH (diacylglycerol kinase eta)
- PHC3 (polyhomeotic homolog 3)
- RBM12B (RNA binding motif protein 12B)
- TAS2R46 (taste 2 receptor member 46)
- ANKRD61 (ankyrin repeat domain 61)
- TAF1D (TATA-box binding protein associated factor, RNA polymerase I subunit D)
- TYW5 (tRNA-yW synthesizing protein 5)
- RC3H1 (ring finger and CCCH-type domains 1)
- NUFIP2 (nuclear FMR1 interacting protein 2)
- ZNF518A (zinc finger protein 518A)
- ZNF283 (zinc finger protein 283)
- KDM7A (lysine demethylase 7A)
- TAS2R4 (taste 2 receptor member 4)
- ZNF891 (zinc finger protein 891)
- UBE3D (ubiquitin protein ligase E3D)
- POU5F2 (POU domain class 5, transcription factor 2)
- ANKRD36B (ankyrin repeat domain 36B)
- PLCB4 (phospholipase C beta 4)
- CLHC1 (clathrin heavy chain linker domain containing 1)
- RBM39 (RNA binding motif protein 39)
- CCDC122 (coiled-coil domain containing 122)
- ZNF460 (zinc finger protein 460)
- SPDYE5 (speedy/RINGO cell cycle regulator family member E5)
- TAS2R3 (taste 2 receptor member 3)
- BAZ2B (bromodomain adjacent to zinc finger domain 2B)
- UBN2 (ubinuclein 2)
- PRSS48 (serine protease 48)
- NHLRC2 (NHL repeat containing 2)
- ZNF800 (zinc finger protein 800)
- GLIPR1L1 (GLIPR1 like 1)
- APLF (aprataxin and PNKP like factor)
- SHPRH (SNF2 histone linker PHD RING helicase)
- PLEKHA3 (pleckstrin homology domain containing A3)
- ZNF493 (zinc finger protein 493)
- GPR82 (G protein-coupled receptor 82)
- BCLAF3 (BCLAF1 and THRAP3 family member 3)
- ZNF852 (zinc finger protein 852)
- CD200R1L (CD200 receptor 1 like)
- ZNF26 (zinc finger protein 26)
- CCDC14 (coiled-coil domain containing 14)
- ZNF141 (zinc finger protein 141)
- PUS7L (pseudouridine synthase 7 like)
- SMG1 (SMG1 nonsense mediated mRNA decay associated PI3K related kinase)
- TAS2R20 (taste 2 receptor member 20)
- VPS13A (vacuolar protein sorting 13 homolog A)
- TRIM13 (tripartite motif containing 13)
- FSIP2 (fibrous sheath interacting protein 2)
- NEBL (nebulette)
- SMIM8 (small integral membrane protein 8)
- AKAP11 (A-kinase anchoring protein 11)
- MBD5 (methyl-CpG binding domain protein 5)
- WDR74 (WD repeat domain 74)
- ADAM20 (ADAM metallopeptidase domain 20)
- USP45 (ubiquitin specific peptidase 45)
- MAK (male germ cell associated kinase)
- TAS2R50 (taste 2 receptor member 50)
- TAS2R30 (taste 2 receptor member 30)
- INO80D (INO80 complex subunit D)
- N4BP2L2 (NEDD4 binding protein 2 like 2)
- GCNT7 (glucosaminyl (N-acetyl) transferase family member 7)
- ZNF451 (zinc finger protein 451)
- PBOV1 (prostate and breast cancer overexpressed 1)
- C11orf65 (chromosome 11 open reading frame 65)
- ARL13A (ARF like GTPase 13A)
- GDAP2 (ganglioside induced differentiation associated protein 2)
- BRWD1 (bromodomain and WD repeat domain containing 1)
- TAS2R13 (taste 2 receptor member 13)
- NFAT5 (nuclear factor of activated T cells 5)
- CCDC7 (coiled-coil domain containing 7)
- ZMYM2 (zinc finger MYM-type containing 2)
- ZNF91 (zinc finger protein 91)
- NHLRC3 (NHL repeat containing 3)
- ANKRD36 (ankyrin repeat domain 36)
- UGGT2 (UDP-glucose glycoprotein glucosyltransferase 2)
- GPCPD1 (glycerophosphocholine phosphodiesterase 1)
- CARF (calcium responsive transcription factor)
- ZNF81 (zinc finger protein 81)
- LCOR (ligand dependent nuclear receptor corepressor)
- DNAJB14 (DnaJ heat shock protein family (Hsp40) member B14)
- ZNF782 (zinc finger protein 782)
- ANKAR (ankyrin and armadillo repeat containing)
- TMEM161B (transmembrane protein 161B)
- VPS13C (vacuolar protein sorting 13 homolog C)
- ZNF717 (zinc finger protein 717)
- SLC60A2 (solute carrier family 60 member 2)
- OCLM
- SLC9C1 (solute carrier family 9 member C1)
- FRYL (FRY like transcription coactivator)
- GPR52 (G protein-coupled receptor 52)
- CC2D2B (coiled-coil and C2 domain containing 2B)
- ZNF124 (zinc finger protein 124)
- DNAH14 (dynein axonemal heavy chain 14)
- GPR18 (G protein-coupled receptor 18)
- INTS6 (integrator complex subunit 6)
- TAS2R19 (taste 2 receptor member 19)
